GO term: beta-alanine biosynthetic process
Species: Dictyostelium discoideum
Database: Gene Ontology annotations
Description: The chemical reactions and pathways resulting in the formation of beta-alanine (3-aminopropanoic acid), an achiral amino acid and an isomer of alanine. It occurs free (e.g. in brain) and in combination (e.g. in pantothenate) but it is not a constituent of proteins.
Identifier: GO:0019483
Synonyms: beta-alanine anabolism; beta-alanine biosynthesis; beta-alanine formation; beta-alanine synthesis
Parent terms: is a amino acid biosynthetic process; is a non-proteinogenic amino acid biosynthetic process
Aspect: biological process
Evidence codes: IBA biological aspect of ancestor; IEA electronic annotation

Genes annotated directly (2):
- pyd3 (hypothetical protein): involved in, IBA; IEA
- pyd1 (dihydropyrimidine dehydrogenase): involved in, IEA
